Set: GOBP_RETINA_MORPHOGENESIS_IN_CAMERA_TYPE_EYE
Species: Homo sapiens
Database: MSigDB 2026.2.Hs, GO biological process
Description: retina morphogenesis in camera-type eye
Exact source: GO:0060042

Members (37):
ATP8A2 BBS4 CALB1 CRB1 CRB2 DLL1 DSCAM FOXN4 HIPK1 HIPK2 LHX1 LRP5 MEGF11 MFSD2A NRL PROM1 PROX1 PROX2 PTF1A PTPRM RBP4 RDH13 RORB RP1 RS1
SAMD11 SAMD7 SDK1 SDK2 SOX8 SOX9 TFAP2A TFAP2B THY1 TOPORS TSPAN12 ZHX2
